Compound: WAY-627497
Species: Homo sapiens
Database: Probes & Drugs

Targets (10):
- ALDH1A1 (aldehyde dehydrogenase 1 family member A1): biochemical pActivity 4.4
- CASP3 (caspase 3): biochemical pActivity 5.85
- HTT (huntingtin): biochemical pActivity 5.25
- KDM4E (lysine demethylase 4E): biochemical pActivity 4.45
- MAPT (microtubule associated protein tau): biochemical pActivity 5.0
- NPC1 (NPC intracellular cholesterol transporter 1): biochemical pActivity 5.8
- RAB9A (RAB9A, member RAS oncogene family): biochemical pActivity 5.6
- SENP6 (SUMO specific peptidase 6): biochemical pActivity 5.46
- SENP7 (SUMO specific peptidase 7): biochemical pActivity 6.05
- SENP8 (SUMO peptidase family member, NEDD8 specific): biochemical pActivity 5.04
